# LRR domain binding (GO:0030275)

Organism: Rattus norvegicus
Source: miEAA, GO Annotations indirect mature

microRNAs (1):
- rno-let-7a-5p
